Organism: Homo sapiens
Source: Gene Ontology annotations
Aspect: biological process
Evidence codes: IBA biological aspect of ancestor; IDA direct assay; IEA electronic annotation; IMP mutant phenotype; ISS sequence or structural similarity

Genes annotated directly (5):
- MSH6 (mutS homolog 6): involved in, IDA PMID:17715146; IEA
- MSH2 (mutS homolog 2): involved in, IDA PMID:17715146; ISS
- MSH3 (mutS homolog 3): involved in, IDA PMID:17715146
- BLM (BLM RecQ like helicase): involved in, IMP PMID:9671747; IEA
- RTEL1 (regulator of telomere elongation helicase 1): involved in, ISS (occurs in chromosome, telomeric region); IBA; IEA

Genes annotated directly: involved in, IBA (11):
- H1-1 (H1.1 linker histone, cluster member)
- H1-5 (H1.5 linker histone, cluster member)
- H1-2 (H1.2 linker histone, cluster member)
- H1-7 (H1.7 linker histone)
- H1-3 (H1.3 linker histone, cluster member)
- H1-8 (H1.8 linker histone)
- H1-4 (H1.4 linker histone, cluster member)
- H1-0 (H1.0 linker histone)
- H1-10 (H1.10 linker histone)
- H1-9P (H1.9 linker histone, pseudogene)
- H1-6 (H1.6 linker histone, cluster member)

Further genes annotated to more specific terms (31):
ABL1, ANKLE1, C1QBP, CGAS, CSNK2A1, FANCB, FBH1, FIGNL1, FIRRM, HELB, KAT5, KLHL15, KMT5A, MAD2L2, MAGEF1, PARP3, PARPBP, PLK1, POLQ, RADX, RIF1, SENP3, SHLD1, SHLD2, SHLD3,
SMCHD1, TERF2, TERF2IP, TP53BP1, UBQLN4, ZSCAN4

GO term: negative regulation of DNA recombination
Any process that stops, prevents, or reduces the frequency, rate or extent of DNA recombination.
Identifier: GO:0045910
Synonyms: down regulation of DNA recombination; down-regulation of DNA recombination; downregulation of DNA recombination
Parent terms: is a regulation of DNA recombination; is a negative regulation of DNA metabolic process
Regulates: negatively regulates DNA recombination
Child terms with annotated genes: negative regulation of isotype switching (1); negative regulation of mitotic recombination (3); negative regulation of DNA recombination at telomere (2); negative regulation of double-strand break repair via homologous recombination (26)
